# Silver-Russell Syndrome 4

Organism: Rattus norvegicus
Source: Rat Genome Database disease ontology annotations
Evidence codes: ISO sequence orthology

Silver-Russell syndrome caused by heterozygous mutation in the PLAG1 gene on chromosome 8q12.

Genes annotated directly (1):
- Plag1 (PLAG1 zinc finger): ISO from OMIM; ISO from ClinVar PMID:25741868

Identifier: DOID:9002587
Synonyms: SRS4
Parent terms: is a Silver-Russell syndrome
